Organism: Mus musculus
Source: Gene Ontology annotations
Aspect: biological process
Evidence codes: IMP mutant phenotype

Genes annotated directly (2):
- Map4k4 (mitogen-activated protein kinase kinase kinase kinase 4): involved in, IMP (occurs in keratinocyte; has input Arf6) PMID:25490267
- Mapre2 (microtubule-associated protein, RP/EB family, member 2): involved in, IMP (occurs in keratinocyte; has input Arf6) PMID:25490267

GO term: positive regulation of ARF protein signal transduction
Any process that activates or increases the frequency, rate or extent of ARF protein signal transduction.
Identifier: GO:0032014
Synonyms: up regulation of ARF protein signal transduction; up-regulation of ARF protein signal transduction; upregulation of ARF protein signal transduction
Parent terms: is a regulation of ARF protein signal transduction; is a positive regulation of small GTPase mediated signal transduction
Regulates: positively regulates ARF protein signal transduction
